carbon-carbon lyase activity
Nakaseomyces glabratus CBS 138, Gene Ontology annotations

Catalysis of the cleavage of C-C bonds by other means than by hydrolysis or oxidation, or conversely adding a group to a double bond.

Identifier: GO:0016830
Parent terms: is a lyase activity
Child terms with annotated genes: 3,4-dihydroxy-2-butanone-4-phosphate synthase activity (1); carboxy-lyase activity (10); aldehyde-lyase activity (2); oxo-acid-lyase activity (3)
Aspect: molecular function
Evidence codes: IEA electronic annotation

Genes annotated directly (2):
- CAGL0H02585g: enables, IEA
- CAGL0H01309g: enables, IEA

Further genes annotated to more specific terms (14):
ADE2, CAGL0C01595g, CAGL0C03630g, CAGL0F00253g, CAGL0H08371g, CAGL0L09273g, FBA1, PCK1, PDC1, PDC5, RIB3, SPE2, THI3, URA3
